Organism: Homo sapiens
Source: CellMarker 2.0
Tissue: Colorectum
Condition: Colorectal Cancer

Marker genes (3):
- ITGAE (integrin subunit alpha E): experiment (PMID 34553223)
- CXCR6 (C-X-C motif chemokine receptor 6): experiment (PMID 34553223)
- CD69 (CD69 molecule): experiment (PMID 34553223)

Cell type: Tissue resident memory T(TRM) cell, Colorectum, Colorectal Cancer
Papers: Integrating single-cell datasets with ambiguous batch information by incorporating molecular network features. Briefings in bioinformatics 2021 (PMID 34553223)
